# protein destabilization

Organism: Xenopus tropicalis
Source: Gene Ontology annotations
Aspect: biological process
Evidence codes: IEA electronic annotation; ISS sequence or structural similarity

Any process that decreases the stability of a protein, making it more vulnerable to degradative processes or aggregation.

Genes annotated directly (2):
- kdm8 (lysine (K)-specific demethylase 8): acts upstream of or within, IEA
- utp25 (UTP25, small subunit processor component): acts upstream of or within, ISS

Identifier: GO:0031648
Synonyms: negative regulation of protein stability; protein destabilisation
Parent terms: is a regulation of protein stability
